glycophagy
Xenopus tropicalis, Gene Ontology annotations

The selective degradation of glycogen by macroautophagy.

Identifier: GO:0061723
Parent terms: is a glycogen catabolic process; is a macroautophagy
Aspect: biological process
Evidence codes: IBA biological aspect of ancestor; IEA electronic annotation

Genes annotated directly (1):
- stbd1 (starch binding domain 1): acts upstream of or within, IEA | involved in, IBA

Genes annotated directly: involved in, IBA (9):
- atg2b (autophagy related 2B)
- atg12 (autophagy related 12)
- atg2a (autophagy related 2A)
- wdr45b (WD repeat domain 45B)
- atg3 (autophagy related 3)
- wipi2 (WD repeat domain, phosphoinositide interacting 2)
- wdr45 (WD repeat domain 45)
- rb1cc1 (RB1 inducible coiled-coil 1)
- wipi1 (WD repeat domain, phosphoinositide interacting 1)
